Organism: Caenorhabditis elegans
Source: WormBase phenotype annotations

Genes whose perturbation gives this phenotype (2):
- lev-11: (allele) WBPaper00000484
- unc-68 (Ryanodine receptor): (allele) WBPaper00000484; (allele) WB:WBVar00143612; (allele) WB:WBVar00144733; 2 more

Phenotype: ouabain resistant
Animals fail to respond to the concentration of ouabain that elicits a response in control animals. Alternatively, animals require increased concentration or longer exposure to this compound to elicit the response compared to control animals. In C. elegans, resistance to ouabain is often assayed via body contraction response.
Identifier: WBPhenotype:0001599
Parent terms: is a inhibitors of na k atpase resistant; is a chemical resistant
